Set: Superior central nucleus raphe
Species: Mus musculus
Database: Enrichr library Allen Brain Atlas
Set type: genes expressed above or below the brain average in a brain structure
Resource: http://www.brain-map.org/

Up-regulated or higher (301):
Dcc, Acly, Acrbp, Acsm5, Adamts2, Agmat, Agpat3, Akap8, Aldh16a1, Aldh1a1, Alms1, Ambn, Amigo3, Ampd3, Amtn, Ankrd24, Anln, Antkmt, Anxa4, Ap2m1, Ap3s2, Apba1, Apeh, Apln, Apoc2,
Aurka, B3gat3, B3gnt8, Bard1, Bbs4, Bcap31, Bcat1, Bckdhb, C10ORF10, C14ORF166, C15ORF57, C19ORF44, C2ORF72, Ca13, Cacnb2, Cacybp, Capza1, Carmil2, Ca3, Ccndbp1, Cd69, Cdh23, Cds2, Chrm5, Chrna5,
Cisd1, Cish, Clca2, Clcn5, Clic6, Col11a1, Colgalt1, Comtd1, Copa, Coq4, Coq7, Corin, Crat, Crb1, Crebzf, Cryba2, Cstb, Cxcl12, Cygb, Daam2, Ddc, Ddx3x, Ddx47, Dennd5a, Dip2c,
Dnajc1, Dnajc25, Dnlz, Dtd1, Eef1d, Elf2, Elmo1, Emd, En1, Entpd1, Ermap, Ermp1, Esyt1, Etfa, Etfb, Fam124b, Fam163a, Fam184a, Fam47c, Fam78b, Fam8a1, Fcf1, Fgd5, Fgf15, Fgfr4,
Fggy, Fig4, Fstl1, Gabra6, Galm, Gata3, Gch1, Get1, Gjd4, Glb1l, Gldn, Glrb, Gls, Gmps, Gpc3, Gpr141, Gpr37, Grb10, Grb7, Hcrtr1, Hdac6, Hlx, Htr1a, Ier3ip1, Il1rapl2,
Insl6, Iqcj, Irx1, Irx2, Itgb5, Kctd9, Krt16, Krtcap2, L1cam, Lad1, Lctl, Ldhd, Lhx5, Lims1, Lonp2, Lrrc49, M6pr, Mab21l1, Bap1, Maob, Mapk13, Mcrip1, Minar1, Mns1, Mpdu1,
Mrap2, Mrpl54, Msto1, Myom1, Myom3, Nanog, NAT6, Ndor1, Ndufa2, Nme1, Nr1h4, Nsun4, Ntrk1, Odf4, Omp, Oprd1, Optn, OR13C8, Id3, Or1l8, OR2T8, Osbpl5, Otp, Ovgp1, Pafah1b3,
Pam16, Pcbp3, Pcdhac1, Pcmtd1, Pcsk4, Pdcd1, Pdcd6, Pdgfrl, Pdilt, Pdlim2, Pepd, Pex14, Pfkfb2, Pgm3, Pgrmc2, Phlpp2, Pik3r4, Pkd1l2, Pknox1, Plek2, Pnma5, Pou2af3, Ppm1a, Ppp1r16a, Ppp1r3d,
Ppp2r2b, Prkn, Prmt3, Prss56, Psme1, Ptger2, Ptpn7, Tns1, Rab30, Rac2, Rad51ap1, Rara, Rassf1, Rassf8, Rcan3, Reg3a, Rgn, Rassf4, Rit2, Rmi1, Rnf152, Ropn1l, Runx1, Rusc2, S100a10,
Sack1h, Scarb1, Sdf2, Sec24a, Sell, Serpinf1, Sfn, Spp1, Sh2d1a, Sh2d7, Slbp, Slc10a4, Slc12a3, Slc17a8, Slc18a2, Slc22a3, Slc25a13, Slc36a4, Slc38a4, Slc5a1, Slc6a1, Slc6a4, Slco3a1, Smad5, Snrpd2,
Snx33, Snx6, Sox5, Spa17, Spast, Sptlc3, Srbd1, Ssr1, St3gal3, Stard10, Stard13, Stard4, Steap4, Syt9, Tbcd, Tespa1, Tff3, Thtpa, Tm4sf20, Tmco1, Tmlhe, Tph2, Traf5, Trappc4, Trappc5,
Trim59, Trmt112, Tshz2, Tsn, Tssk4, Tubgcp3, Twist2, Tyrp1, Ube2j1, Ube3a, Ubl3, Ufc1, Use1, Uso1, Utrn, Vps18, Vps26c, Vsnl1, Wwp2, Xbp1, Yars1, Ywhaq, Zbtb2, Zfp521, ZNF384,
Zscan10

Down-regulated or lower (300):
Acr, Adad1, Adam21, Adamts13, Adgrd1, Alkbh7, Ano7, Ap1s3, Apoa1, Apoh, Por, Arl5b, Arsj, Asb17, Asgr2, Atp4b, Atp6v1g3, B3gat2, Bfsp2, Bicdl2, Bsnd, C11ORF49, C16ORF46, C19ORF40, C1ORF234,
C1ORF53, C1qtnf2, C2ORF49, C4ORF33, C7ORF62, C8a, Cabp5, Calb1, Calhm6, Capg, Carf, Catsperb, Cbfa2t3, Cbfb, Ccdc12, Ccdc122, Ccdc148, Ccdc154, Ccdc33, Ccdc73, Ccnd3, Cdhr5, Cdx1, Cep57, Chdh,
Chmp6, Chrng, Ckmt2, Cox7a1, Cpa2, Cplx3, Crb2, Ctsw, Cwc27, Cyp2r1, Cysltr2, Dbf4, Dbx2, Dcaf1, Ddo, Depdc1a, Dgki, Dhrs7b, Dhx8, Diaph3, Dnaaf19, Dnai3, Dnajc5b, Doc2b, Drc5,
Drd5, Dscc1, Dytn, Eapp, Ednrb, Enam, Enkur, Epsti1, Erlin2, Erp27, Eya2, Faim, Fam72a, Fam98a, Fbxo48, Fbxo6, Fcrl5, Fgfbp1, Fkbp14, Foxo1, Frat2, Fzd1, Gins2, Gja3, Glrx2,
Gmeb2, Gnrh1, Gpat2, Gpr135, Gpr63, Grap, Grxcr1, Gsto2, Guca2a, H2az2, Hacl1, Heyl, Hhipl1, Hk3, Hnrnpa2b1, Hoxd3, Hpd, Hrh3, Hycc1, Icam5, Il17rd, Il23a, Il7, Insm1, Itgal,
Itgb3, Itprid1, Kcnh6, Kcnk4, Kcnk5, Kctd13, Klk12, Krcc1, Krt39, Krtdap, Lcp2, LOC728763, Lrg1, Lrguk, Lrrc2, Lrrc8b, Lta, Ltbr, Lyg2, Lyl1, Mak16, Map3k15, Map3k5, Mcub, Med25,
Med6, Megf10, Met, Mgst1, Mier2, Mmp10, Mmp13, Mmp20, Mmp28, Mob3c, Ms4a1, Ms4a2, Mstn, Mtm1, Mybpc1, Naglu, Nat14, Nek11, Nkd1, Nlrp3, Noc4l, Npff, Npm3, Odad2, Or1d2,
Or4c3, OR51T1, Or52j3, Or5ar1, Or6f1, Oxnad1, P4ha3, Pcca, Pcdh8, Pcdha12, Pcdha7, Pcdhga5, Pcdhga6, Pcgf5, Pck2, Pde7b, Pde8b, Pfkfb1, Phex, Phf2, Piga, Pla2g4d, Pla2r1, Plec, Plekhh2,
Polr1f, Ppil4, Ppp1r3g, Prap1, Prelid2, Prkaa2, Pkd2, Prnd, Pskh1, Pspn, Pth2r, Pus3, Qrfp, Rab23, Rasal3, Rasl10a, Rbm12, Rbm22, Rccd1, Rgmb, Rnf5, Rrp9, Rtkn2, Rtl3, Satl1,
Scamp2, Cd36, Scgb1a1, Scube1, Scube2, Septin12, Septin8, Serinc4, Serpina7, Serpinb9, Shbg, Sil1, Ska1, Slc25a47, Slc28a1, Slc46a1, Slc4a11, Slc66a2, Slco2b1, Smo, Sorcs2, Sp6, Spin4, Spz1, Stox1,
Sun5, Surf6, Sycp2, Taf1c, Taf8, Tagln2, Tbx19, Tdrd6, Tent5b, Tex101, Tgm1, Tgm4, Them5, Tm9sf1, Tmem132d, Tmem212, Tmem239, Tnfaip8l2, Tnfrsf18, Tomm40, TP63, Tpd52l1, Tram1, Trim45, Troap,
Trp53inp1, Ttc16, Ttc24, Ttc36, Tut4, Unc13d, Upk1a, Upp2, Vasn, Vegfc, Vgll1, Vwa3b, Wdr27, Wfdc9, Wscd2, Xylb, Zdhhc18, Zfp287, Zfp335, Zfp46, Zfp629, Zfp638, Zfp775, ZNF705A, Zpld1
